Organism: Canis lupus familiaris
Source: miRDB v6.0
Method: targets predicted by MirTarget, scored from 50 to 100; a score above 80 is most likely real

Predicted targets, score 80 to 90 (11):
- MAST3 (microtubule associated serine/threonine kinase 3)
- RIMS4 (regulating synaptic membrane exocytosis 4)
- MMP28 (matrix metallopeptidase 28)
- PHF20 (PHD finger protein 20)
- EHD2 (EH domain containing 2)
- HNF1B (HNF1 homeobox B)
- PCARE (photoreceptor cilium actin regulator)
- XIRP1 (xin actin binding repeat containing 1)
- HLF (HLF transcription factor, PAR bZIP family member)
- NFIC (nuclear factor I C)
- RPUSD3 (RNA pseudouridine synthase D3)

Predicted targets, score 90 to 100 (5):
- SPRED3 (sprouty related EVH1 domain containing 3)
- FKBP8 (FKBP prolyl isomerase 8)
- CLIP3 (CAP-Gly domain containing linker protein 3)
- CPLX2 (complexin 2)
- MAP2K3 (mitogen-activated protein kinase kinase 3)

Transcript models since retired from RefSeq, score 80 or more (13):
XM_005619188, XM_014120627, XM_005616623, XM_005632706, XM_005620964, XM_014122004, XM_843923, XM_005632704, XM_014120624, XM_014121989, XM_005632687, XM_014111561, XM_014121595

microRNA: cfa-miR-615
